Organism: Rattus norvegicus
Source: miEAA, GO Annotations indirect mature

microRNAs (44):
- rno-miR-30a-5p
- rno-miR-150-5p
- rno-miR-10b-5p
- rno-miR-350
- rno-miR-30e-5p
- rno-miR-93-5p
- rno-miR-124-3p
- rno-miR-378a-5p
- rno-miR-203a-3p
- rno-miR-338-3p
- rno-miR-1-3p
- rno-miR-17-5p
- rno-miR-133a-5p
- rno-miR-139-5p
- rno-miR-206-3p
- rno-miR-107-3p
- rno-miR-132-3p
- rno-miR-29a-3p
- rno-miR-193b-3p
- rno-miR-125b-5p
- rno-miR-125a-5p
- rno-miR-21-5p
- rno-miR-200a-3p
- rno-miR-130a-3p
- rno-miR-30c-1-3p
- rno-miR-208b-3p
- rno-miR-382-5p
- rno-miR-30b-5p
- rno-miR-138-5p
- rno-miR-378a-3p
- rno-miR-384-5p
- rno-miR-34a-3p
- rno-miR-34a-5p
- rno-miR-145-5p
- rno-miR-664-3p
- rno-miR-499-5p
- rno-miR-290
- rno-miR-199a-5p
- rno-miR-98-5p
- rno-miR-320-3p
- rno-miR-29b-3p
- rno-miR-9a-5p
- rno-miR-141-3p
- rno-miR-30c-5p

microRNA set: positive regulation of cell migration (GO:0030335)
